Organism: Homo sapiens
Source: DSigDB
Evidence: kinase inhibitor profiling, LINCS panel

Targets (10):
- STK24 (serine/threonine kinase 24): 7.0% of control activity at 10uM
- STK25 (serine/threonine kinase 25): 9.4% of control activity at 10uM
- FGFR1 (fibroblast growth factor receptor 1): 0.4% of control activity at 10uM
- FLT1 (fms related receptor tyrosine kinase 1): 8.0% of control activity at 10uM
- DDR1 (discoidin domain receptor tyrosine kinase 1): 1.1% of control activity at 10uM
- FLT4 (fms related receptor tyrosine kinase 4): 6.0% of control activity at 10uM
- FGFR3 (fibroblast growth factor receptor 3): 3.7% of control activity at 10uM; 0.1% of control activity at 10uM
- TIE1 (tyrosine kinase with immunoglobulin like and EGF like domains 1): 12.0% of control activity at 10uM
- FGFR2 (fibroblast growth factor receptor 2): 2.9% of control activity at 10uM
- CSF1R (colony stimulating factor 1 receptor): 6.6% of control activity at 10uM

Compound: PD173074
